# Myotonic Dystrophy

Organism: Homo sapiens
Source: Harmonizome dataset DisGeNET Gene-Disease Associations
Set type: disease
Association: gene-disease associations curated from genetic association studies
Measurement: genetic association by data aggregation from genome-wide association and other genetic association studies

Genes (169):
MYH14, BRD2, IL10, ATP2A2, INSR, KCNQ1, CAD, HP, CTLA4, SLC2A1, IFNA13, LDB3, CTSD, NAT10, TIMP2, CKM, NBEAL2, DDX6, TRIM24, CCL21, CHI3L1, IL17A, GAD2, IFIH1, SIRT1,
MOK, ADA, HCRT, CLCN1, DMPK, PRKAA1, IGFBP5, CAV1, CD19, MUC1, TNFRSF10A, ATP2A1, CST3, HNRNPH2, CNBP, OXA1L, ESR1, CASP3, IFNA1, HLA-DQB1, HAS2, ROR1, PRRT2, HNRNPC, MNX1,
PTH, PTCH1, ERBB3, ABCB6, SOCS5, APOE, SYNE1, ANGPT2, HNRNPDL, POU2F1, DMD, VEGFA, TGFB1, TNF, ALPP, CEBPA, CCR5, ALB, AGER, HFE, LILRB1, FGF21, PRKAA2, NEK6, HLA-DQA1,
MVP, TADA1, SMAD3, SPEN, BRCA1, TLR7, HNRNPH1, MSTN, DGCR2, APOA1, NPPB, FZD5, SIRT6, TGM2, RBFOX1, MPC1, AVP, SLC22A1, RYR1, NKX2-5, ADIPOQ, ATRNL1, TRIM21, MBNL1, TRIM33,
IGF1, KLF4, TH, MORF4L1, ACE, GEM, APOB, ASB2, HLA-DRB4, CABIN1, MSH3, AMH, PRKCB, LILRB2, IFNG, TG, CCL27, PSMB8, MYC, XPO1, KIR3DL1, IL6, RSPH6A, CEBPB, MMP2,
CRP, ZNF609, SLPI, CELF1, FZD3, SIX5, PUF60, ASRGL1, GH1, SLC6A3, CD274, CCT2, TAC3, PRKAB1, BUB1, MAL, MBNL2, TJP1, HLA-B, CXCR4, MMP9, REM1, TMEM119, FN1, SCN5A,
CCL2, IL4, APOC2, ACTB, CTCF, HGF, TERT, CAT, BECN1, GSK3B, TNFRSF11B, PRKCA, ERBB2, PDLIM3, TIMP3, TNNI3, TNFRSF25, HSPD1, RMI2

Link: https://www.disgenet.org/browser/0/1/0/C3250443
